microRNA set: S100A1
Species: Homo sapiens
Database: miEAA, miRTarBase mature

microRNAs (4):
hsa-miR-132-3p, hsa-miR-181a-5p, hsa-miR-138-5p, hsa-miR-26b-5p
